Organism: Homo sapiens
Source: GeneSigDB
Tissue: Viral
Study organism: Human
Platform: affy_U133A_2
Source paper: PMID 19096012, TableS21

Genes (456):
SRSF7, ZBTB14, RBM8A, RGS19, TMX4, IDUA, PRKRA, CTDSPL, TMEM126B, AEBP1, IFT25, NDUFAF4, SUCLG1, WDR82, ETFA, HRH1, VAMP7, SWAP70, TCL1A, RAB8A, PPP1CB, DDX18, HAT1, TTC27, DDX19A,
ACTL6A, AGA, SUN1, TRPV3, PSMA3, EXOSC7, SLC25A12, DNAJB1, CTBS, LANCL1, HINFP, TNS1, AL353354.1, PPA2, RAD17, PSMA2, PTPRC, FDFT1, PPP2R5C, MTHFS, GTF3C2, LRP1, ST6GAL1, ZNF274, CDKN1B,
MAL, THBS2, PSMD7, SINHCAF, THBS1, NIF3L1, ZC3H15, PLPBP, NSL1, SEL1L3, QRICH1, TNFAIP8, ING3, LSM14A, RAD21, TGIF2, GOLT1B, PSMF1, CLCC1, MALT1, UBE2G1, CAMKK1, RNF5P1, KAT8, THUMPD1,
PELI1, COL4A1, BET1, ZCCHC24, FIP1L1, A2M, UMPS, AK1, CNBP, RTF1, RCN2, PDE4B, SAP30BP, PSMA4, AMD1, MRPS27, EIF2S1, GDPD5, UBE2D2, ITGA7, NUBP1, STAG2, MBD4, EIF2B4, PRPF18,
LY6S-AS1, PPIH, CCL21, BUB3, SLC16A11, RBX1, MYG1, PRKD3, RPS6KA5, AGRN, RBM12, GTF2E1, TRAPPC2, MRPS30, MCUR1, MRPS31, MIS12, MICU2, RPA2, GRPEL1, ANAPC13, KYAT3, COL5A1, ZNF146, CDKN1C,
CCDC27, NDUFB7, SH3GLB1, PRPSAP2, XRCC5, PSMD6, COL18A1, CLN5, NT5C2, MCFD2, PAICS, FCER2, POP5, DIMT1, FBXL12, TAF9, CYTIP, BCL11A, HDAC3, NOLC1, CD24P4, SRP54, RASIP1, RRN3, CALM1,
HMGN4, GPS2, TDP1, RASSF2, OLFML3, PCDH12, MRPS10, CCDC28A, STRAP, ERGIC2, RABGEF1, DPM1, SCAF11, EIF3M, POLR2K, TPST1, UBA2, COPS4, ZNF706, COG2, HDAC2, PITPNA, MRPS11, LIN7C, THOC7,
PCMT1, SPIB, ZNF200, PPP1R8, HNRNPR, PUM2, SMARCE1, HNRNPF, NAV3, TXN, STN1, HSPG2, VPS26C, TRA2B, DKC1, TRIM5, AC012318.1, UQCRC2, PEX3, CEPT1, KPNB1, PIAS1, EIF2D, CFAP298, NIPA2,
MEMO1, ENOPH1, MCL1, DPP8, YME1L1, EMC8, SP100, CLPX, KIFAP3, CD69, CIB2, RAD1, IRAG2, UBXN4, FUCA1, SDHD, AL109749.1, COL1A1, RP11-317N8.2, SELL, RAPGEF2, TBC1D16, SNRPD1, RNF34, WASHC5,
WBP2NL, SNRPB, LAMA4, ALG8, YTHDF2, POGLUT1, MYC, RBM22, IARS2, AAR2, ZNF430, FCHSD2, STRADA, MAGOH, ALKBH1, USP14, HHEX, UBR7, NBL1, NOP16, UIMC1, EDNRA, MTERF3, LMOD1, HMG20A,
NGLY1, CNPY2, COL11A1, TRIM27, YWHAZ, NUP107, PDCD4, DHX15, MRPL17, WAC, GRK6, ADORA3, CD34, REL, BLNK, IKZF1, AKIRIN1, PRPS1, FN1, ATF3, LAMTOR3, ANXA7, GORASP2, HSPA9, PEX11B,
VAV3, CCDC51, IPO7, BANK1, MGAT2, CLIC3, RAE1, ARID4B, LRIF1, NUP50, MIR22HG, PROM2, NR1H2, NIPSNAP1, ANP32A, COPS8, SP110, ATP5F1C, STAP1, HIRIP3, CXCR4, NAA38, SLC25A32, INTS7, SRP19,
NDUFAF1, AL096870.1, NEDD9, RUBCNL, SSBP2, LUC7L2, RFC4, TRAPPC8, SNRPA1, H2AZ1, PPM1A, MAP2K6, MRPL9, KRR1, SACM1L, SUB1, HDAC1, OSER1, ATP5MJ, MOAP1, RPF1, PPP1R11, DGUOK, MIOS, CUL1,
TANK, FNTA, UBE2N, MKI67, ZNF12, CD200, CCR6, PPP1R2, C4orf33, PPP2R2A, MYO10, CDK17, TTC4, MIER2, LRRC47, CAPRIN1, PUS3, ITSN1, CASP8, PTER, GIMAP4, UBE2B, FBXO16, ISG20, UBE2D3,
PPIE, SRSF10, TOR1AIP1, FASTKD5, ADAM17, RMC1, TAB2, DNAJC4, VWF, LAS1L, PCBP2, ID2, PSMG2, NSMAF, NDUFS1, WBP11, UBE2V1, CTBP1, HS3ST1, PABPC4, RNGTT, MLH1, TOMM70, KPNA2, SRP72,
COX7C, DENND2D, METAP2, NDUFV2, CCNH, SMURF2, NDUFS4, CNOT8, FN3KRP, ZNF207, YWHAB, RPL26P30, ASGR2, CCR7, TRIT1, DHPS, GTF2B, LYRM1, MAPK1IP1L, MRPL3, MRPL39, ORC3, URI1, PHB1, LSM3,
SF3A3, STK17B, POLR2E, NOP56, RNASEH1, RP11-80H18.3, LIPT1, LSM5, SET, DARS1, NUP88, MED6, NFATC4, CYB5B, EBAG9, LRRC32, EPS15, RBBP4, KLK8, MATR3, PCDHGC5, ATP6V1G1, MAP3K5, POGK, PWP1,
ZNF24, INTS12, ITGB5, OSBPL9, CD83, RIOX2, SNURF, VRK3, MRM3, ISG20L2, LPXN, PRPF4, API5, COL4A2, GTF2A2, TMBIM4, PSMB3, TMEM97, NDUFA9, CAMKK2, ASTE1, STK24, RIOK2, ARIH1, CHTOP,
SSB, PCBP1, CSNK1A1, RHOH, IARS1, CDR2

Signature: Viral_Chetaille09_501genes
Table S2. 501 probe sets associated with clinical outcome within the 61 adult classical Hodgkin lymphoma (cHL) samples, associated with outcome, corresponding to 450 unique genes comprising 47 genes (52 probe sets) associated with unfavorable outcome and 403 genes (449 probe sets) associated with favorable outcome * Probe sets are ordered according to their Cox analysis significance. ** FO, favorable outcome; UO, unfavorable outcome
